Organism: Danio rerio
Source: Gene Ontology annotations
Aspect: biological process
Evidence codes: IGI genetic interaction

Genes annotated directly (1):
- nf1b (neurofibromin 1b): acts upstream of or within, IGI with ZFIN:ZDB-GENO-260429-1 PMID:41582719; IGI with ZFIN:ZDB-GENO-260429-2 PMID:41582719; IGI with ZFIN:ZDB-GENO-260429-3 PMID:41582719; IGI with ZFIN:ZDB-GENO-260429-4 PMID:41582719

Further genes annotated to more specific terms (14):
pde11a, vip, pja2, pde5ab, pde6a, si:dkey-219c10.4, vipb, pde4bb, pde4a, pde3a, pde8b, pde9ac, rab13, pde11al

GO term: regulation of cAMP/PKA signal transduction
Any process that modulates the frequency, rate or extent of cAMP/PKA signal transduction.
Identifier: GO:0141161
Synonyms: regulation of cAMP/PKA signaling
Parent terms: is a regulation of intracellular signal transduction
Regulates: regulates cAMP/PKA signal transduction
Child terms with annotated genes: negative regulation of cAMP/PKA signal transduction (11); positive regulation of cAMP/PKA signal transduction (3)
